Organism: Homo sapiens
Source: Human Phenotype Ontology gene annotations

Genes with this phenotype in their diseases (4):
- MBD4 (methyl-CpG binding domain 4, DNA glycosylase): tumor predisposition syndrome 2 (OMIM:619975, 1/4)
- PDE11A (phosphodiesterase 11A): Carney complex (ORPHA:1359, occasional)
- PRKAR1A (protein kinase cAMP-dependent type I regulatory subunit alpha): Carney complex (ORPHA:1359, occasional)
- SEC23B (SEC23 homolog B, COPII component): Cowden syndrome 7 (OMIM:616858)

Phenotype: Ductal carcinoma in situ
Presence of abnormal cells inside a milk duct, that is, non-invasive breast cancer. Ductal carcinoma in situ is considered to be a precursor lesion to invasive breast cancer.
Identifier: HP:0030075
Parent terms: is a Neoplasm of the breast
